SGCE (Homo sapiens): relations recorded in curated interaction databases

SGCE interacts with APOA1 (IntAct) [PMID 33845483]; ARIH2 (IntAct/BioGRID/HPRD) [PMID 16169070]; CBL (BioGRID) [PMID 32714745]; CTLA4 (BioGRID) [PMID 33961781]; CWC15 (IntAct/BioGRID) [PMID 21988832]; DAG1 (IntAct) [PMID 30914516]; FAM234A (BioGRID) [PMID 33961781]; FCGRT (IntAct/BioGRID) [PMID 28514442, 33961781]; HNF4A (BIND) [PMID 14988562]; HNRNPH1 (BioGRID) [PMID 26760575]; IGDCC4 (BioGRID) [PMID 33961781]; KEAP1 (IntAct/BioGRID) [PMID 35044719]; NRSN1 (BioGRID) [PMID 33961781]; PPP1CC (IntAct/BioGRID) [PMID 21382349]; RAC1 (BioGRID) [PMID 31871319]; RAC3 (BioGRID) [PMID 31871319]; RHOJ (BioGRID) [PMID 31871319]; RYK (BioGRID) [PMID 33961781]; SCAP (BioGRID) [PMID 33961781]; SGCA (HPRD) [PMID 10993904]; SGCB (HPRD) [PMID 10993904]; SGCD (HPRD) [PMID 10993904]; SGCG (HPRD) [PMID 10993904]; TGOLN2 (BioGRID) [PMID 35696571]; TMEM30B (IntAct/BioGRID) [PMID 28514442, 33961781].
SGCE is in a complex with CAV1 (CORUM) [PMID 17127434]; DAG1 (IntAct/CORUM) [PMID 14681455, 17127434, 19899002, 29068540]; DMD (IntAct) [PMID 14681455, 19899002, 29068540]; DTNB (IntAct) [PMID 14681455, 19899002, 29068540]; NOS3 (CORUM) [PMID 17127434]; SGCZ (IntAct) [PMID 14681455, 19899002, 29068540]; SNTA1 (IntAct) [PMID 14681455, 19899002, 29068540]; SNTG1 (IntAct) [PMID 14681455, 19899002, 29068540]; UTRN (CORUM) [PMID 17127434].